ncrnas
Homo sapiens, Harmonizome dataset GeneRIF Biological Term Annotations

Set type: biological term
Association: gene-biological term associations from literature-supported statements describing functions of genes
Measurement: association by literature curation

Genes (7):
NEAT1, MALAT1, FUS, CBX4, TUG1, GRN, CDKN2B-AS1
